# Cux1 (cut-like homeobox 1)

Organism: Mus musculus
Source: TFLink, small- and large-scale evidence

Targets (13):
Atp6v1e2, Ccna2, Cdkn1a, Cdkn1b, Dctn6, Fam89b, H4c14, Myc, Ncam1, Pdgfb, Pola1, Rtl1, Runx2
